Organism: Canis lupus familiaris
Source: Gene Ontology annotations
Aspect: biological process
Evidence codes: IEA electronic annotation

Genes annotated directly (1):
- ATP13A2 (ATPase cation transporting 13A2): involved in, IEA

Further genes annotated to more specific terms (2):
LRP1, USP8

GO term: regulation of lysosomal protein catabolic process
Any process that modulates the frequency, rate or extent of lysosomal protein catabolic process.
Identifier: GO:1905165
Synonyms: regulation of cellular protein breakdown in lysosome; regulation of cellular protein catabolic process in lysosome; regulation of cellular protein catabolism in lysosome; regulation of cellular protein degradation in lysosome; regulation of lysosomal protein catabolism; regulation of lysosomal protein degradation
Parent terms: is a regulation of protein catabolic process in the vacuole
Regulates: regulates lysosomal protein catabolic process
Child terms with annotated genes: negative regulation of lysosomal protein catabolic process (1); positive regulation of lysosomal protein catabolic process (1)
